GO term: dynein light intermediate chain binding
Species: Nakaseomyces glabratus CBS 138
Database: Gene Ontology annotations
Description: Binding to a light intermediate chain of the dynein complex.
Identifier: GO:0051959
Parent terms: is a protein binding
Aspect: molecular function
Evidence codes: IEA electronic annotation

Genes annotated directly (1):
- CAGL0K08294g: enables, IEA
